Organism: Homo sapiens
Source: Enrichr library Rare Diseases GeneRIF Gene Lists
Set type: genes associated with a disease
Resource: https://www.ncbi.nlm.nih.gov/gene/about-generif

Genes (150):
- ACE (angiotensin I converting enzyme)
- ACP5 (acid phosphatase 5, tartrate resistant)
- ADIPOQ (adiponectin, C1Q and collagen domain containing)
- AGER (advanced glycosylation end-product specific receptor)
- AHSG (alpha 2-HS glycoprotein)
- AIRE (autoimmune regulator)
- APCS (amyloid P component, serum)
- APOA1 (apolipoprotein A1)
- APOE (apolipoprotein E)
- BCL2 (BCL2 apoptosis regulator)
- C3 (complement C3)
- CALR (calreticulin)
- CASP3 (caspase 3)
- CCL11 (C-C motif chemokine ligand 11)
- CCL2 (C-C motif chemokine ligand 2)
- CCL3 (C-C motif chemokine ligand 3)
- CCL5 (C-C motif chemokine ligand 5)
- CCR5 (C-C motif chemokine receptor 5)
- CD14 (CD14 molecule)
- CD163 (CD163 molecule)
- CD247 (CD247 molecule)
- CFH (complement factor H)
- COL1A1 (collagen type I alpha 1 chain)
- COL2A1 (collagen type II alpha 1 chain)
- COMP (cartilage oligomeric matrix protein)
- CRP (C-reactive protein)
- CTLA4 (cytotoxic T-lymphocyte associated protein 4)
- CX3CL1 (C-X3-C motif chemokine ligand 1)
- CXCL10 (C-X-C motif chemokine ligand 10)
- CXCL12 (C-X-C motif chemokine ligand 12)
- CXCL13 (C-X-C motif chemokine ligand 13)
- CXCL5 (C-X-C motif chemokine ligand 5)
- CXCL8 (C-X-C motif chemokine ligand 8)
- CYBA (cytochrome b-245 alpha chain)
- CYBB (cytochrome b-245 beta chain)
- CYP1A1 (cytochrome P450 family 1 subfamily A member 1)
- DKK1 (dickkopf Wnt signaling pathway inhibitor 1)
- ETS1 (ETS proto-oncogene 1, transcription factor)
- F3 (coagulation factor III, tissue factor)
- FAS (Fas cell surface death receptor)
- FCGR2A (Fc gamma receptor IIa)
- FCGR3A (Fc gamma receptor IIIa)
- FCGR3B (Fc gamma receptor IIIb)
- FGF2 (fibroblast growth factor 2)
- FIP1L1 (factor interacting with PAPOLA and CPSF1)
- FN1 (fibronectin 1)
- FOXF1 (forkhead box F1)
- FOXO3 (forkhead box O3)
- FOXP3 (forkhead box P3)
- FSTL1 (follistatin like 1)
- GRN (granulin precursor)
- GSTM1 (glutathione S-transferase mu 1)
- HAVCR2 (hepatitis A virus cellular receptor 2)
- HLA-A (major histocompatibility complex, class I, A)
- HLA-B (major histocompatibility complex, class I, B)
- HLA-C (major histocompatibility complex, class I, C)
- HLA-DQA1 (major histocompatibility complex, class II, DQ alpha 1)
- HLA-DRB1 (major histocompatibility complex, class II, DR beta 1)
- HLA-DRB4 (major histocompatibility complex, class II, DR beta 4)
- HMGB1 (high mobility group box 1)
- HMOX1 (heme oxygenase 1)
- HSPD1 (heat shock protein family D (Hsp60) member 1)
- HTRA1 (HtrA serine peptidase 1)
- ICAM1 (intercellular adhesion molecule 1)
- IFNA1 (interferon alpha 1)
- IFNB1 (interferon beta 1)
- IFNG (interferon gamma)
- IGF1 (insulin like growth factor 1)
- IL10 (interleukin 10)
- IL15 (interleukin 15)
- IL17A (interleukin 17A)
- IL17F (interleukin 17F)
- IL18 (interleukin 18)
- IL1A (interleukin 1 alpha)
- IL1B (interleukin 1 beta)
- IL1RN (interleukin 1 receptor antagonist)
- IL21 (interleukin 21)
- IL23A (interleukin 23 subunit alpha)
- IL32 (interleukin 32)
- IL33 (interleukin 33)
- IL4 (interleukin 4)
- IL5RA (interleukin 5 receptor subunit alpha)
- IL6 (interleukin 6)
- IL6R (interleukin 6 receptor)
- ITPR3 (inositol 1,4,5-trisphosphate receptor type 3)
- JAK2 (Janus kinase 2)
- KEAP1 (kelch like ECH associated protein 1)
- KIT (KIT proto-oncogene, receptor tyrosine kinase)
- LGALS3 (galectin 3)
- LTA (lymphotoxin alpha)
- MAZ (MYC associated zinc finger protein)
- MBL2 (mannose binding lectin 2)
- MEFV (MEFV innate immunity regulator, pyrin)
- MIF (macrophage migration inhibitory factor)
- MMP3 (matrix metallopeptidase 3)
- MPO (myeloperoxidase)
- MTHFR (methylenetetrahydrofolate reductase)
- NAMPT (nicotinamide phosphoribosyltransferase)
- NAT2 (N-acetyltransferase 2)
- NCF1 (neutrophil cytosolic factor 1)
- NFE2L2 (NFE2 like bZIP transcription factor 2)
- NFKB1 (nuclear factor kappa B subunit 1)
- NLRP3 (NLR family pyrin domain containing 3)
- NOS2 (nitric oxide synthase 2)
- NOX1 (NADPH oxidase 1)
- NOX4 (NADPH oxidase 4)
- NPPB (natriuretic peptide B)
- NRP1 (neuropilin 1)
- PADI2 (peptidyl arginine deiminase 2)
- PADI4 (peptidyl arginine deiminase 4)
- PDCD1 (programmed cell death 1)
- PDGFRA (platelet derived growth factor receptor alpha)
- PON1 (paraoxonase 1)
- PTPN22 (protein tyrosine phosphatase non-receptor type 22)
- PTX3 (pentraxin 3)
- RETN (resistin)
- S100A12 (S100 calcium binding protein A12)
- S100A8 (S100 calcium binding protein A8)
- S100A9 (S100 calcium binding protein A9)
- SAA1 (serum amyloid A1)
- SELE (selectin E)
- SEMA3A (semaphorin 3A)
- SERPINA1 (serpin family A member 1)
- SIGLEC1 (sialic acid binding Ig like lectin 1)
- SLC11A1 (solute carrier family 11 member 1)
- SOD2 (superoxide dismutase 2)
- SOST (sclerostin)
- SPP1 (secreted phosphoprotein 1)
- STAT1 (signal transducer and activator of transcription 1)
- STAT3 (signal transducer and activator of transcription 3)
- TF (transferrin)
- TGFB1 (transforming growth factor beta 1)
- TIMELESS (timeless circadian regulator)
- TLR2 (toll like receptor 2)
- TLR4 (toll like receptor 4)
- TNF (tumor necrosis factor)
- TNFAIP6 (TNF alpha induced protein 6)
- TNFRSF11B (TNF receptor superfamily member 11b)
- TNFRSF1A (TNF receptor superfamily member 1A)
- TNFRSF1B (TNF receptor superfamily member 1B)
- TNFSF10 (TNF superfamily member 10)
- TNFSF11 (TNF superfamily member 11)
- TNFSF13 (TNF superfamily member 13)
- TNFSF13B (TNF superfamily member 13b)
- TXNRD1 (thioredoxin reductase 1)
- UBE3A (ubiquitin protein ligase E3A)
- VCAM1 (vascular cell adhesion molecule 1)
- VDR (vitamin D receptor)
- VEGFA (vascular endothelial growth factor A)
- VIM (vimentin)

Gene list: Reiter syndrome
